# threonine synthase activity

Organism: Pseudomonas aeruginosa PAO1
Source: Gene Ontology annotations
Aspect: molecular function
Evidence codes: IEA electronic annotation

Catalysis of the reaction: O-phospho-L-homoserine + H2O = L-threonine + phosphate.

Genes annotated directly (1):
- thrC (threonine synthase): enables, IEA

Identifier: GO:0004795
Parent terms: is a carbon-oxygen lyase activity, acting on phosphates
